Organism: Homo sapiens
Source: Harmonizome dataset HPO Gene-Disease Associations
Set type: phenotype
Association: gene-phenotype associations by mapping disease genes to disease phenotypes
Measurement: association by data aggregation

Genes (12):
- BAZ1B (bromodomain adjacent to zinc finger domain 1B)
- CLIP2 (CAP-Gly domain containing linker protein 2)
- CPOX (coproporphyrinogen oxidase)
- DCTN1 (dynactin subunit 1)
- ELN (elastin)
- GTF2I (general transcription factor IIi)
- GTF2IRD1 (GTF2I repeat domain containing 1)
- HMBS (hydroxymethylbilane synthase)
- LIMK1 (LIM domain kinase 1)
- PRNP (prion protein (Kanno blood group))
- RFC2 (replication factor C subunit 2)
- TBL2 (transducin beta like 2)

Set: insomnia
Disorders characterized by impairment of the ability to initiate or maintain sleep. This may occur as a primary disorder or in association with another medical or psychiatric condition (Experimental Factor Ontology, EFO_0004698)
Link: http://compbio.charite.de/hpoweb/showterm?id=HP:0100785
